GO term: protein-phosphatidylethanolamide deconjugating activity
Species: Schizosaccharomyces pombe
Database: Gene Ontology annotations
Description: Catalysis of the reaction: [protein]-C-terminal L-amino acid-glycyl-phosphatidylethanolamide + H2O = [protein]-C-terminal L-amino acid-glycine + a 1,2-diacyl-sn-glycero-3-phosphoethanolamine. An example of this reaction is the removal of ATG8 from membranes to which it is covalently linked to a phosphatidylethanolamid via its terminal glycine residue.
Identifier: GO:0019786
Synonyms: Atg8-specific protease activity
Parent terms: is a hydrolase activity; is a catalytic activity, acting on a protein
Aspect: molecular function
Evidence codes: IBA biological aspect of ancestor; IEA electronic annotation

Genes annotated directly (1):
- atg4 (Atg8 deconjugator Atg4): enables, IEA; IBA
